cfa-miR-676
Canis lupus familiaris, miRDB v6.0

Method: targets predicted by MirTarget, scored from 50 to 100; a score above 80 is most likely real

Predicted targets, score 80 to 90 (118):
- ABCB10 (ATP binding cassette subfamily B member 10)
- ABHD13 (abhydrolase domain containing 13)
- ACSL6 (acyl-CoA synthetase long chain family member 6)
- ADIG (adipogenin)
- AFTPH (aftiphilin)
- AGAP1 (ArfGAP with GTPase domain, ankyrin repeat and PH domain 1)
- AGGF1 (angiogenic factor with G-patch and FHA domains 1)
- AMACR (alpha-methylacyl-CoA racemase)
- AMMECR1 (AMMECR nuclear protein 1)
- ARFGAP3 (ADP ribosylation factor GTPase activating protein 3)
- ARHGAP12 (Rho GTPase activating protein 12)
- ARL4A (ADP ribosylation factor like GTPase 4A)
- ATP2B2 (ATPase plasma membrane Ca2+ transporting 2)
- ATP6V1A (ATPase H+ transporting V1 subunit A)
- ATP6V1E1 (ATPase H+ transporting V1 subunit E1)
- ATRN (attractin)
- BRCC3 (BRCA1/BRCA2-containing complex subunit 3)
- C37H2orf69 (chromosome 37 C2orf69 homolog)
- CALCR (calcitonin receptor)
- CAMTA1 (calmodulin binding transcription activator 1)
- CCDC47 (coiled-coil domain containing 47)
- CD36 (CD36 molecule)
- CDKL1 (cyclin dependent kinase like 1)
- CEP135 (centrosomal protein 135)
- CEP170 (centrosomal protein 170)
- CFAP92 (cilia and flagella associated protein 92 (putative))
- CLTC (clathrin heavy chain)
- COMMD1 (copper metabolism domain containing 1)
- COX17 (cytochrome c oxidase copper chaperone COX17)
- CREBBP (CREB binding protein)
- CTSS (cathepsin S)
- CXXC1 (CXXC finger protein 1)
- CXXC4 (CXXC finger protein 4)
- DBR1 (debranching RNA lariats 1)
- DDI2 (DNA damage inducible 1 homolog 2)
- DHRS9 (dehydrogenase/reductase 9)
- DNAJA1 (DnaJ heat shock protein family (Hsp40) member A1)
- DR1 (down-regulator of transcription 1)
- ELAVL4 (ELAV like RNA binding protein 4)
- EPB41L1 (erythrocyte membrane protein band 4.1 like 1)
- ERO1B (endoplasmic reticulum oxidoreductase 1 beta)
- EVI5 (ecotropic viral integration site 5)
- FAM114A1 (family with sequence similarity 114 member A1)
- FAM117A (family with sequence similarity 117 member A)
- FBXO45 (F-box protein 45)
- FNDC3A (fibronectin type III domain containing 3A)
- GNG3 (G protein subunit gamma 3)
- GPATCH2L (G-patch domain containing 2 like)
- GPBP1 (GC-rich promoter binding protein 1)
- GPR176 (G protein-coupled receptor 176)
- GZF1 (GDNF inducible zinc finger protein 1)
- HEATR5B (HEAT repeat containing 5B)
- HSPE1 (heat shock 10kDa protein 1 (chaperonin 10))
- INTS6 (integrator complex subunit 6)
- IRAG2 (inositol 1,4,5-triphosphate receptor associated 2)
- KCNK10 (potassium two pore domain channel subfamily K member 10)
- KLHL31 (kelch like family member 31)
- LMLN (leishmanolysin like peptidase)
- LOC100684448 (dnaJ homolog subfamily B member 6)
- LOC481650 (protein NipSnap homolog 3A)
- MAP2K6 (mitogen-activated protein kinase kinase 6)
- MAP4K3 (mitogen-activated protein kinase kinase kinase kinase 3)
- MAT2B (methionine adenosyltransferase 2B)
- MIER3 (MIER family member 3)
- MLXIP (MLX interacting protein)
- MMS19 (MMS19 homolog, cytosolic iron-sulfur assembly component)
- MRC1 (mannose receptor C-type 1)
- MYBPC1 (myosin binding protein C1)
- NEK11 (NIMA related kinase 11)
- NFAT5 (nuclear factor of activated T cells 5)
- NIFK (nucleolar protein interacting with the FHA domain of MKI67)
- NRG3 (neuregulin 3)
- NUDT6 (nudix hydrolase 6)
- PABPC5 (poly(A) binding protein cytoplasmic 5)
- PAK1IP1 (PAK1 interacting protein 1)
- PAK3 (p21 (RAC1) activated kinase 3)
- PBRM1 (polybromo 1)
- PCMTD1 (protein-L-isoaspartate (D-aspartate) O-methyltransferase domain containing 1)
- PDLIM5 (PDZ and LIM domain 5)
- PKP4 (plakophilin 4)
- POLR1F (RNA polymerase I subunit F)
- PPP2R5C (protein phosphatase 2 regulatory subunit B'gamma)
- PPP4R3B (protein phosphatase 4 regulatory subunit 3B)
- PTPRC (protein tyrosine phosphatase receptor type C)
- RASEF (RAS and EF-hand domain containing)
- RBM41 (RNA binding motif protein 41)
- REST (RE1 silencing transcription factor)
- RIF1 (replication timing regulatory factor 1)
- RLIM (ring finger protein, LIM domain interacting)
- RMND5A (required for meiotic nuclear division 5 homolog A)
- RORB (RAR related orphan receptor B)
- RSF1 (remodeling and spacing factor 1)
- RWDD4 (RWD domain containing 4)
- SELENOK (selenoprotein K)
- SIKE1 (suppressor of IKBKE 1)
- SLC11A2 (solute carrier family 11 member 2)
- SLC1A3 (solute carrier family 1 member 3)
- SMC2 (structural maintenance of chromosomes 2)
- SNAP23 (synaptosome associated protein 23)
- SPRED1 (sprouty related EVH1 domain containing 1)
- SSBP2 (single stranded DNA binding protein 2)
- SSH2 (slingshot protein phosphatase 2)
- SUZ12 (SUZ12 polycomb repressive complex 2 subunit)
- SYT4 (synaptotagmin 4)
- TAT (tyrosine aminotransferase)
- TBC1D23 (TBC1 domain family member 23)
- TIMM8A (translocase of inner mitochondrial membrane 8A)
- TMEM260 (transmembrane protein 260)
- TRPM3 (transient receptor potential cation channel subfamily M member 3)
- TSPAN2 (tetraspanin 2)
- TXNL4B (thioredoxin like 4B)
- UNC13C (unc-13 homolog C)
- VGLL3 (vestigial like family member 3)
- ZBTB10 (zinc finger and BTB domain containing 10)
- ZKSCAN2 (zinc finger with KRAB and SCAN domains 2)
- ZNF287 (zinc finger protein 287)
- ZNF790 (zinc finger protein 790)
- ZSCAN22 (zinc finger and SCAN domain containing 22)

Predicted targets, score 90 to 100 (65):
ARID4B ARL17A C31H21orf91 C8H14orf39 CCDC141 CDK15 DDX55 EDIL3 ELAVL2 EPHB1 ETS1 FBXL5 GOLT1B H2AZ2 HNRNPD HOXA13 HSPA14 IPO7 KCNH5 KCTD20 LACC1 LARP4 LHX9 MAP2K3 MPZL3
MRPL32 MTF1 MYLK4 NAALADL2 NAP1L5 NLGN1 NUP37 OPA1 OSBPL11 OSBPL8 PDIK1L PIK3CA PPP1R14C PRKCH PRR11 PURG RANBP3L RNF145 RNF169 SBSPON SLC25A5 SLC35F5 SOCS5 SPATA1 SPRY4
SPTY2D1 THAP6 TMCC1 TMEM156 UBASH3B UBLCP1 UEVLD VKORC1L1 VPS13C WTAP ZFAND6 ZMAT1 ZMYM2 ZNF410 ZNF485

Transcript models since retired from RefSeq, score 80 or more (330):
XM_844324, XM_014108288, XM_005640199, XM_005638228, XM_003435130, XM_014117705, XM_014117245, XM_014115449, XM_014114777, XM_531833, XM_014119633, XM_014106503, XM_014118843, XM_005629427, XM_005623820, XM_014108023, XM_005639500, XM_005632439, XM_005640714, XM_005628742, XM_014121463, XM_005617094, XM_014121574, XM_005630373, XM_005624835,
XM_014109626, XM_014111926, XM_005638773, XM_014112660, XM_005629491, XM_014115893, XM_005620288, XM_005639207, XM_014116634, XM_005630374, XM_005626687, XM_014111930, XM_014109627, XM_014108067, XM_005625518, XM_014111932, XM_005635912, XM_005633958, XM_005634334, XM_005641846, XM_014107022, XM_005623728, XM_014116482, XM_005638044, XM_005634333,
XM_005630354, XM_005629272, XM_014118822, XM_014121570, XM_005630889, XM_014109528, XM_014107199, XM_005625677, XM_005635844, XM_005620083, XM_540152, XM_005618564, XM_005620768, XM_014107537, XM_014115054, XM_005618223, XM_005615697, XM_014111596, XM_005630214, XM_005617032, XM_005632452, XM_005634710, XM_014115956, XM_005621922, XM_005630887,
XM_014121576, XM_005638158, XM_014106580, XM_014121572, XM_014113291, XM_014121958, XM_549173, XM_005632450, XM_014121465, XM_005623821, XM_005633736, XM_014113891, XM_014110859, XM_014108574, XM_005641958, XM_005634847, XM_014114778, XM_005626685, XM_005625519, XM_005634332, XM_005632441, XM_014107028, XM_014121575, XM_005636827, XM_005630355,
XM_014106499, XM_014113895, XM_005639202, XM_005639937, XM_014113893, XM_014111925, XM_014111929, XM_005622000, XM_014110147, XM_005633672, XM_014121460, XM_005637052, XM_005630888, XM_014121940, XM_014117797, XM_534109, XM_544134, XM_014110148, XM_014118795, XM_014119616, XM_014108637, XM_014110384, XM_003432014, XM_014120778, XM_014119573,
XM_005632442, XM_014108638, XM_005634570, XM_542859, XM_005626679, XM_014107476, XM_005639499, XM_014119809, XM_534592, XM_005621830, XM_014118903, XM_544702, XM_014107023, XM_014107020, XM_014107029, XM_005620767, XM_005632448, XM_014115244, XM_014108575, XM_014110296, XM_005622378, XM_005618251, XM_005639928, XM_003432745, XM_014117164,
XM_005630893, XM_014121943, XM_014111933, XM_005632445, XM_014109992, XM_014107021, XM_014118794, XM_014112930, XM_014114776, XM_005615872, XM_005615862, XM_005623105, XM_005617404, XM_014110146, XM_014110385, XM_005642048, XM_014121462, XM_014107540, XM_005635913, XM_005615868, XM_005639938, XM_003435650, XM_014121459, XM_005629173, XM_844532,
XM_014109914, XM_005618218, XM_005622377, XM_549199, XM_005623727, XM_005633743, XM_014109628, XM_014117399, XM_014107027, XM_014119572, XM_005615506, XM_014118665, XM_005632440, XM_005635784, XM_849416, XM_005615864, XM_005620084, XM_014115625, XM_005621834, XM_014119617, XM_014118166, XM_014115237, XM_003639365, XM_014107033, XM_005632162,
XM_540978, XM_014114869, XM_005639206, XM_005639210, XM_005638775, XM_005615505, XM_005621835, XM_014115882, XM_014121452, XM_005615866, XM_014114531, XM_014113185, XM_005625674, XM_005629271, XM_014110282, XM_005630891, XM_014106900, XM_014121869, XM_537432, XM_005639934, XM_014120383, XM_014111931, XM_005619569, XM_014121569, XM_005640363,
XM_014111623, XM_005626681, XM_843457, XM_005630890, XM_014111927, XM_005634711, XM_005615822, XM_014119584, XM_005632163, XM_005632159, XM_014121867, XM_547247, XM_014121284, XM_005619457, XM_005623725, XM_014121868, XM_014107538, XM_014114775, XM_014117890, XM_005624629, XM_014119576, XM_005630353, XM_014107539, XM_014115243, XM_851068,
XM_857973, XM_005630356, XM_844023, XM_014107019, XM_005629285, XM_014119694, XM_014121520, XM_014107660, XM_005641708, XM_005639978, XM_014106583, XM_014121519, XM_005632453, XM_005632449, XM_014117888, XM_014106856, XM_005629273, XM_534321, XM_540977, XM_540961, XM_005638058, XM_014121950, XM_005626115, XM_005629168, XM_005630352,
XM_005629490, XM_005641707, XM_014119583, XM_014107030, XM_003639531, XM_005625675, XM_545551, XM_005625788, XM_014114774, XM_014107031, XM_548891, XM_005631271, XM_005636832, XM_005630892, XM_014107025, XM_014107032, XM_014108704, XM_005626169, XM_014106582, XM_543764, XM_005630608, XM_014120352, XM_005639498, XM_014111220, XM_014117575,
XM_005621925, XM_005639120, XM_005621919, XM_005617325, XM_005641706, XM_005633914, XM_014112481, XM_014115239, XM_005623470, XM_005620334, XM_005637462, XM_014106504, XM_014106578, XM_014111042, XM_014119693, XM_005635783, XM_014110383, XM_005635909, XM_014118796, XM_537352, XM_863036, XM_544689, XM_005640478, XM_014106579, XM_005629169,
XM_014107024, XM_014106581, XM_014109725, XM_014112832, XM_014115238
